Set: hsa-miR-29b-3p
Species: Homo sapiens
Database: Harmonizome dataset MiRTarBase microRNA Targets
Link: http://mirtarbase.mbc.nctu.edu.tw/php/detail.php?mirtid=MIRT000096
Set type: microRNA
Association: target gene-microRNA associations from low-throughput or high-throughput microRNA targeting studies
Measurement: association by data aggregation

Genes (69):
ADAM12 B4GALT5 BACE1 BCL2 BMP1 CALU CCSAP CDC42 CDK6 CECR2 CIT CLDN1 COL1A1 COL3A1 COL4A1 COL5A3 CTNNBIP1 DNAJB11 DNMT1 DNMT3A DNMT3B DUSP2 ESR1 FGA FGB
FGG FOS GRN HDAC4 HP1BP3 IFIH1 IFNG IMPDH1 KIAA1671 LRP10 MCL1 MKI67 MMP15 MMP2 MMP24 MRPS35 MYCN NASP NCOA3 NID1 NKIRAS2 NNT NREP NUS1 PIGN
PPP1R13B PRKAA1 PTEN RACK1 RAX RPS4X RSL24D1 RUNDC3B S100B SCAF8 SFPQ SMARCC1 SP1 TBX21 TCL1A TET1 TPD52L2 TPT1 VEGFA
